GO term: hydrolase activity, acting on carbon-nitrogen (but not peptide) bonds, in linear amides
Species: Homo sapiens
Database: Gene Ontology annotations
Description: Catalysis of the hydrolysis of any non-peptide carbon-nitrogen bond in a linear amide.
Identifier: GO:0016811
Parent terms: is a hydrolase activity, acting on carbon-nitrogen (but not peptide) bonds
Child terms with annotated genes: peptide-N4-(N-acetyl-beta-glucosaminyl)asparagine amidase activity (1); N-acetylglucosaminylphosphatidylinositol deacetylase activity (1); beta-ureidopropionase activity (1); N4-(beta-N-acetylglucosaminyl)-L-asparaginase activity (1); amidase activity (4); aminoacylase activity (7); arylformamidase activity (1); glutaminase activity (6); N-acetylglucosamine-6-phosphate deacetylase activity (1); formylmethionine deformylase activity (1); N-acetylmuramoyl-L-alanine amidase activity (4); N-acylsphingosine amidohydrolase activity (7); fatty acid amide hydrolase activity (4); pantetheine hydrolase activity (2); aspartoacylase activity (1); protein-malonyllysine demalonylase activity (1); protein deglycase activity (1); peptide deformylase activity (1); tubulin deacetylase activity (2); adenosine 5'-monophosphoramidase activity (4); N-(long-chain-acyl)ethanolamine deacylase activity (3); arylalkyl acylamidase activity (1); acetylputrescine deacetylase activity (1); acetylspermidine deacetylase activity (1); biotinidase activity (1); N-acetylglucosamine deacetylase activity (3); N-formylglutamate deformylase activity (1); omega-amidase activity (1); protein-glutamine glutaminase activity (1); lipoamidase activity (1); protein-N-terminal glutamine amidohydrolase activity (1); deaminated glutathione amidase activity (1); histone deacetylase activity, hydrolytic mechanism (11); protein decrotonylase activity (5); protein de-2-hydroxyisobutyrylase activity (2); protein asparagine deamidase activity (3)
Aspect: molecular function
Evidence codes: EXP inferred from experiment; IBA biological aspect of ancestor; IDA direct assay; IEA electronic annotation; IMP mutant phenotype

Genes annotated directly (4):
- KLK3 (kallikrein related peptidase 3): enables, IMP (has input SEMG1; has input SEMG2) PMID:8665956
- ASAH1 (N-acylsphingosine amidohydrolase 1): enables, IDA PMID:15655246
- ASPA (aspartoacylase): enables, IEA; IBA
- PM20D1 (peptidase M20 domain containing 1): enables, EXP PMID:27374330; IBA; IEA

Genes annotated directly: enables, IEA (11):
VNN1, NIT1, ACY3, NTAQ1, HDAC1, BTD, NIT2, VNN2, HDAC6, HDAC2, HDAC10

Further genes annotated to more specific terms (57):
ASNS, NAALAD2, HINT3, SIRT1, HINT1, ACER3, NADSYN1, NGLY1, NDST4, PGLYRP2, ASPG, NAAA, SIRT5, QRSL1, ASRGL1, SIRT4, PGLYRP4, ACER2, AFMID, PDF, PGLYRP1, AADAC, ACY1, NDST1, DARS1,
PIGL, NTAN1, GLS2, CAT, CTPS1, HDAC3, SIRT6, HDAC4, PGLYRP3, ASAH2B, HDAC9, AMDHD2, HDAC5, FAAH, TGM2, AGA, SIRT2, HDAC7, ACR, ASAH2, FHIT, UPB1, HDAC11, FAAH2, ACER1,
NDST2, CAD, PARK7, HDAC8, GLS, HINT2, PTER
